Gene set: Lung V2 (HLCA)-ann Level 4-Neuroendocrine
Species: Homo sapiens
Database: Enrichr library Azimuth 2023
Set type: marker genes of a cell type
Resource: https://azimuth.hubmapconsortium.org/

Genes (9):
TFF3, NAXE, BEX3, PHGR1, SEC11C, SCG5, HIGD1A, CLDN3, CD24
